Organism: Homo sapiens
Source: Probes & Drugs

Targets (5):
- CAWG_05553: cellular pActivity 5.59
- HSP90AA1 (heat shock protein 90 alpha family class A member 1): biochemical pActivity 5.36
- PF3D7_1443900: biochemical pActivity 5.34
- POLB (DNA polymerase beta): biochemical pActivity 5.2
- SKA: biochemical pActivity 5.69

Compound: WAY-304288
